venous blood vessel
Mus musculus, Alliance of Genome Resources curated wild-type expression

Identifier: EMAPA:35932
Parent terms: is a blood vessel; part of venous system
Child terms with annotated genes: vena cava (50); vein (148); venule (4)
Aspect: anatomical structure

Genes expressed here (5):
- Synj2bp (synaptojanin 2 binding protein): (TS19, immunohistochemistry) PMID:24025447
- Ptprb (protein tyrosine phosphatase receptor type B): (TS23, knock-in reporter) PMID:17360632
- Acta2 (actin alpha 2, smooth muscle, aorta): (TS23, immunohistochemistry) PMID:23649798
- Ccn2 (cellular communication network factor 2): (TS22, RNA in situ) PMID:12712324; (TS20, RNA in situ) PMID:12712324; 1 more
- Ephb1 (Eph receptor B1): (TS28, immunohistochemistry) PMID:23649798; (TS23, immunohistochemistry) PMID:23649798

Further genes annotated to more specific terms (171):
Kcne1, Aplnr, Myl7, Ephb4, Dll1, Aldh1a2, Tgfb1, Atp1b1, Prox1, Plpp3, Igfbp3, Cd34, Icam1, Ecscr, Nrp2, Adamts9, 6720475J19Rik, Tbx5, Procr, Igf2, Cracd, Sh3bgr, Glmn, Mir154, Jag1,
Edn1, Nr2f2, Scube2, Foxc2, Flna, Cd2ap, Cpm, Smad9, Adipor1, Vegfb, Tgfb1i1, Emcn, Ccm2, Ociad1, Myocd, Pcsk5, Mycn, Acvrl1, Igfbp2, Tmod1, Vegfa, Notch4, Vsnl1, Adam8, Smad5,
Shox2, Lrfn4, Dcn, Rasip1, Hand2, Pdgfc, Ccbe1, Skil, Kdr, Ccm2l, Cdh5, Ippk, Csrp3, Plpp1, Tll1, Erg, Gata6, Pdpn, Prrx1, Ptprc, Pitx2, Rassf9, Tbx18, Sox17, Cldn6,
Adamts1, Kcnj8, Igf1, Bst1, Cep164, Cryab, Krit1, Myl1, Abhd2, Hspg2, Efna1, Osr1, Fzd2, Myl4, Foxo1, Atp2a2, Cd248, Spry4, Mgp, Igf2r, Myzap, Csrp2, Dip2a, Dach1, Fxn,
Isl1, Pdgfra, Egfl7, Thbd, Eln, Mmp17, Tek, Vegfd, Ttn, Pdcd10, Fras1, Adgrf5, Actc1, Gja5, Ets1, Pald1, Srf, Hcn4, Popdc2, Tagln, Efnb2, Il3, Igf1r, Gpx3, Rdh5,
Mfge8, Epha4, Cyp26b1, Crip2, Synpo2l, Ace2, Myh6, Anxa3, Lyve1, Arid3b, Csrp1, Epas1, Sco1, Timp1, S1pr3, Flt4, Gata2, Pdlim7, Cxcl12, Smad1, Nfatc1, Foxc1, Ntrk3, Tagln2, Abcc6,
Angpt2, Vwf, Eng, Bmpr1b, Pecam1, Tie1, Notch1, Fbn1, Osmr, Ptprm, Timp2, Myh11, Nrarp, Adgrg6, Kcnh2, Timp3, Cited4, Dnmt3b, Cd200, Atp1a1, S100a4
